decreased proline import
Schizosaccharomyces pombe, PomBase single-locus phenotype annotations

A cellular process phenotype observed in the vegetative growth phase of the life cycle in which the import of proline into the cell occurs to a lower extent than normal.

Identifier: FYPO:0003257
Synonyms: decreased L-proline import; decreased L-proline import across plasma membrane; decreased proline import during vegetative growth; decreased proline import into cell; decreased proline uptake; reduced proline import
Parent terms: is a decreased amino acid import during vegetative growth; is a abnormal proline import

Genes whose perturbation gives this phenotype (3):
- isp7 (2-oxoglutarate-Fe(2+) oxygenase superfamily protein): isp7delta (deletion, Substance quantification) PMID:24344203
- tor2 (TORC1 serine/threonine protein kinase Tor2): tor2-51 (unknown, Not assayed or wild type, Substance quantification) PMID:24344203
- tsc2 (Rheb GAP, tuberin Tsc2): tsc2delta (deletion, Substance quantification) PMID:24344203
